# TCF21 (transcription factor 21)

Organism: Homo sapiens
Source: ChEA3 tissue library, liver
Content: genes co-expressed with the factor in samples of this tissue

Co-expressed genes (300):
ADAMTS8, PAMR1, GLT8D2, KCNH1, PCDH18, EMILIN1, F2RL2, ADGRA2, PCDHGC3, COL1A1, SMIM43, PIANP, LTBP2, CORO2B, PDCD1LG2, TBX2, LRRN4CL, FRMD6, LRRC17, ACTG2, TAGLN, TRHDE, CHN1, NALF1, TRBV5-8,
MFAP4, PCOLCE, FAIM2, SVEP1, MAP1A, BDKRB2, ZNF469, CHRM2, PPM1AP1, C14orf132, RGMB, SEPTIN11, LPAR1, GAS6, CTHRC1, NTM, SOCS5, C11orf87, MYLK, MAMDC2, EPB41L2, MRGPRF, LOXL1, C1QTNF2, GALNT5,
PCDHGA12, PI16, DACT3, TWSG1, HSPB6, GDF5, FBLN5, COL12A1, MYL9, FOXL1, NID2, TBX5, EDIL3, GLI2, PARVA, ADAM19, COL6A1, BMP6P1, TIMP2, LTBP1, GLI1, TPM2, AC006987.4, MDGA1, CAMK1G,
PXDN, GREM1, FOXD1, ALDH1L2, NES, DDR2, DPT, CACNG7, KITLG, CNN1, UCHL1, CTD-2350C19.5, SYT11, BDKRB1, NRP1, PLPPR4, HOXB5, PDE5A, SSC5D, ANO4, SCN9A, ELN, CSDC2, SYNC, EPHB2,
TMEM35A, CLIP3, PALLD, FGF5, ADAMTSL1, HIC1, ATP6V0CP3, RPL7AP13, LRIG1, FMN1, TWIST2, PCDHGA11, DKK3, PCDHGB3, TSHZ3, PCDHGB7, DENND2A, RP11-64K10.1, PRSS12, FOXF1, TENM4, COL5A2, LZTS1, FEZ1, SH3PXD2A,
RTN4, NRK, PAPPA, RP13-210D15.1, WNT5B, COL16A1, PEA15, RP11-579D7.8, MARCHF4, FAM131B, HGF, MTCL3, C16orf89, NFIX, SLC45A1, DNAI3, EFEMP2, FZD6, LAMA2, LUZP4P1, TCEAL7, SMAD3, DZIP1, LOXL2, CLEC3B,
RP11-404P21.8, RP3-382I10.3, ARID5B, HSPE1P21, FAM162B, PKD2, SLC20A1, F2R, ANGPTL2, RNF112, CLEC11A, KIAA0408, TAGLN3, COPZ2, SHANK1, FAP, CSPG4, CDKN1A, UACA, AXL, PDLIM4, SIX1, TNFRSF11B, PCDHGA9, ADAMTS14,
FZD7, DSE, LL0XNC01-116E7.5, SVIL, SHC3, FSTL1, SCARF2, PCDHGA4, HRH1, TMTC1, PALM2AKAP2, AC008522.1, CACNA2D1, TMEM263, SNRPGP12, AL022397.1, FJX1, CD44, SERINC1, ADAM33, IGFBP6, CHRDL1, LL0XNC01-116E7.1, RP11-1236K1.8, EHD2,
RPL39P29, RP11-599B13.8, COX4I1P1, PCDHGB5, RP11-395G17.1, RP11-12A2.1, RP11-13A1.2, FZD2, FMN2, TUBA1A, RP11-751K21.1, RP11-438N5.4, SIX4, RP11-760D2.12, TRAJ10, GPX8, RP11-427E4.1, RAI14, CEND1, TRAJ14, CTD-2533K21.2, ITGA2, LAYN, S1PR3, ATP5MFP3,
VEGFC, ADAMTS12, KIRREL1, HIGD1AP11, PRNP, NRXN1, SOX8, CTD-2272G21.2, AC000362.1, NR2F1, GJA3, H1-9P, PRKCA, RP5-934G17.6, MTCO1P55, LRP1, HOXB2, PHLDA1, ADGRB2, WLS, ECRG4, MICAL2, NXPE3, PRSS35, TRIM62,
RP3-406A7.5, CASS4, PCDHGA7, TMEM237, VASN, OR13C7, SGCB, HBEGF, AC006987.6, EYA4, BCLAF1P2, KNCN, VAT1L, LTBP4, RP11-6C10.1, DCBLD2, COL1A2, LSM3P4, PLCB4, MXRA8, PGM5P4, LARP1BP2, TOMM20P1, CORIN, MSRB3,
GNB4, CEACAMP9, ZCCHC24, GPR33, SPARC, RP11-457P14.6, GPSM1, C8orf48, RPL21P50, KCNK2, RPL18AP7, PLP1, MTATP6P19, NUDT11, DSEL, EXT1, TMEM158, OPN1LW, RP11-108M11.3, AK5, CDH13, FRMD4A, AC093166.2, TRGV6, PTGER4P2
